GO term: positive regulation of cytokine production involved in inflammatory response
Species: Homo sapiens
Database: Gene Ontology annotations
Description: Any process that activates or increases the frequency, rate or extent of cytokine production involved in inflammatory response.
Identifier: GO:1900017
Parent terms: is a positive regulation of cytokine production; is a regulation of cytokine production involved in inflammatory response
Regulates: positively regulates cytokine production involved in inflammatory response
Aspect: biological process
Evidence codes: IBA biological aspect of ancestor; IDA direct assay; IEA electronic annotation; IGI genetic interaction; IMP mutant phenotype; ISS sequence or structural similarity; NAS non-traceable author statement; TAS traceable author statement

Genes annotated directly (32):
- RELA (RELA proto-oncogene, NF-kB subunit): involved in, TAS (part of innate immune response) PMID:37403426
- IRF3 (interferon regulatory factor 3): involved in, TAS (part of innate immune response) PMID:37403426
- MIR675 (microRNA 675): acts upstream of, IMP (has input IFNG; occurs in hepatocyte; has input IL6; occurs in hepatocyte; has input IL18) PMID:31574452
- IL6 (interleukin 6): involved in, IGI with RNAcentral:URS00004E0808_9606 (occurs in peripheral blood mononuclear cell) PMID:31886314
- TICAM1 (TIR domain containing adaptor molecule 1): involved in, ISS (occurs in macrophage); IEA
- MIR324 (microRNA 324): involved in, IEA
- GBP5 (guanylate binding protein 5): involved in, ISS; IEA
- NOD2 (nucleotide binding oligomerization domain containing 2): involved in, IDA PMID:24671169
- IL36G (interleukin 36 gamma): involved in, NAS PMID:31736959
- APPL1 (adaptor protein, phosphotyrosine interacting with PH domain and leucine zipper 1): involved in, ISS; IEA
- TLR6 (toll like receptor 6): involved in, ISS (occurs in macrophage); IEA
- H19 (H19 imprinted maternally expressed transcript): acts upstream of, IMP (has input IFNG; occurs in hepatocyte; has input IL6; occurs in hepatocyte; has input IL18) PMID:31574452
- MAPK9 (mitogen-activated protein kinase 9): involved in, IDA PMID:8654373; IEA
- TLR3 (toll like receptor 3): involved in, IEA
- IL36B (interleukin 36 beta): involved in, NAS PMID:31736959
- MYD88 (MYD88 innate immune signal transduction adaptor): involved in, IMP (part of defense response to bacterium) PMID:20219467; ISS (occurs in macrophage); IEA
- CLEC7A (C-type lectin domain containing 7A): involved in, IDA (occurs in dendritic cell) PMID:22267217
- IL36R (interleukin 36 receptor): involved in, NAS PMID:31736959
- CD6 (CD6 molecule): involved in, IDA PMID:17601777
- IL17A (interleukin 17A): acts upstream of or within, IDA (occurs in nasopharyngeal epithelial cell) PMID:29734196
- MIR21 (microRNA 21): involved in, ISS (part of cellular response to lipopolysaccharide; has input IL10)
- IL17D (interleukin 17D): involved in, IDA PMID:12097364
- TNF (tumor necrosis factor): acts upstream of, IDA (has input IL33) PMID:31824476 | acts upstream of or within, IGI with RNAcentral:URS00004DA9DB_9606 (has input CXCL8; occurs in keratinocyte) PMID:23608026
- IL17RA (interleukin 17 receptor A): involved in, IDA PMID:33723527; IBA; IEA
- HIF1A (hypoxia inducible factor 1 subunit alpha): involved in, IDA PMID:32697943
- TLR4 (toll like receptor 4): involved in, IDA PMID:16968406; IMP (occurs in monocyte) PMID:30321456; ISS (occurs in macrophage); IEA
- MIR17 (microRNA 17): involved in, ISS (occurs in macrophage; part of cellular response to lipopolysaccharide)
- CARD9 (caspase recruitment domain family member 9): involved in, ISS; IEA
- IL1RAP (interleukin 1 receptor accessory protein): involved in, NAS PMID:31736959
- IL36A (interleukin 36 alpha): involved in, NAS PMID:31736959
- XBP1 (X-box binding protein 1): involved in, ISS
- STAT3 (signal transducer and activator of transcription 3): involved in, IGI with RNAcentral:URS00004E0808_9606, IL6 (occurs in peripheral blood mononuclear cell) PMID:31886314

Genes annotated directly: involved in, IBA (4):
- IL17REL (interleukin 17 receptor E like)
- IL17RB (interleukin 17 receptor B)
- IL17RE (interleukin 17 receptor E)
- IL17RC (interleukin 17 receptor C)

Complexes and other annotated entities (4):
- Hsa-Mir-324_pre stem-loop: involved in, IEA
- Interleukin-36A receptor ligand complex: involved in, NAS PMID:31736959
- Interleukin-36B receptor ligand complex: involved in, NAS PMID:31736959
- Interleukin-36G receptor ligand complex: involved in, NAS PMID:31736959
